GO term: cerebral cortex neuron differentiation
Species: Gallus gallus
Database: Gene Ontology annotations
Description: The process in which a relatively unspecialized cell acquires specialized features of a neuron residing in the cerebral cortex.
Identifier: GO:0021895
Parent terms: is a forebrain neuron differentiation
Child terms with annotated genes: cerebral cortex GABAergic interneuron differentiation (1)
Aspect: biological process
Evidence codes: IEA electronic annotation; ISS sequence or structural similarity

Genes annotated directly (1):
- EURL: involved in, ISS

Genes annotated directly: involved in, IEA (7):
BLOC1S2, OPHN1, CHD5, EOMES, SIN3A, C21orf91, TOX

Further genes annotated to more specific terms (1):
ASCL1
